Organism: Homo sapiens
Source: GenCC gene-disease validity submissions

Genes (1):
- TRPM7 (transient receptor potential cation channel subfamily M member 7): limited (autosomal dominant, Ambry Genetics); moderate (autosomal dominant, ClinGen) PMID:12887921 PMID:27020697

Disease: macrothrombocytopenia, isolated
Identifier: MONDO:0031447
